Structure: pharynx (part 4 of 4)
Species: Caenorhabditis elegans
Database: Alliance of Genome Resources curated wild-type expression
Description: the feeding organ, a neuro-muscular pump in the head of the animal, used to ingest food, bacteria suspended in liquid, filter them out, grind them up and transport posteriorly into the instestine.
Identifier: WBbt:0003681
Parent terms: is a organ; part of digestive tract; part of alimentary system
Child terms with annotated genes: pharyngeal nervous system (349); pharyngeal cell (895); pharyngeal segment (382); pharyngeal lumen (3)
Further genes annotated only to more specific terms: 639

Genes expressed here, continued:
- rtfo-1: (Nematoda Life Stage, in situ reporter) PMID:15338614; (Nematoda Life Stage, in situ reporter) PMID:21611156
- rund-1: (Nematoda Life Stage, in situ reporter) PMID:15338614; (Nematoda Life Stage, in situ reporter) PMID:24698274
- sacm-1L (Phosphatidylinositol-3-phosphatase SAC1): (Nematoda Life Stage, in situ reporter) PMID:24058822
- sago-1: (Nematoda Life Stage, expression assay) PMID:36790166
- sahd-1: (Nematoda Life Stage, in situ reporter) PMID:15338614
- sams-3: (Nematoda Life Stage, in situ reporter) PMID:15338614
- sax-7: (Nematoda Life Stage, immunohistochemistry) PMID:11502758; (Nematoda Life Stage, immunohistochemistry) PMID:16023097
- sbt-1: (Nematoda Life Stage, in situ reporter) PMID:16049479
- scav-3 (Sensory neuron membrane protein 2): (all stages Ce, in situ reporter) PMID:27810910; (Nematoda Life Stage, in situ reporter) PMID:15338614
- sdha-1: (Nematoda Life Stage, in situ reporter) PMID:32240955; (Nematoda Life Stage, in situ reporter) PMID:15338614
- sdhb-1: (Nematoda Life Stage, in situ reporter) PMID:15338614
- sdhd-1: (Nematoda Life Stage, in situ reporter) PMID:15338614
- sdn-1: (Nematoda Life Stage, in situ reporter) PMID:16677626; (Nematoda Life Stage, in situ reporter) PMID:16176946
- sdpn-1: (Nematoda Life Stage, in situ reporter) PMID:27630264; (Nematoda Life Stage, in situ reporter) PMID:11997343
- sec-22: (Nematoda Life Stage, in situ reporter) PMID:15338614
- sec-5: (Nematoda Life Stage, in situ reporter) PMID:15338614
- sel-10: (Nematoda Life Stage, in situ reporter) PMID:17626846
- sel-11: (Nematoda Life Stage, in situ reporter) PMID:36924492
- sel-2: (Nematoda Life Stage, in situ reporter) PMID:11997343
- sel-9: (Nematoda Life Stage, in situ reporter) PMID:15338614
- serp-1.1: (Nematoda Life Stage, in situ reporter) PMID:15338614
- set-1: (Nematoda Life Stage, in situ reporter) PMID:15338614
- set-18: (Nematoda Life Stage, in situ reporter) PMID:21611156
- set-2: (Nematoda Life Stage, immunohistochemistry) PMID:11729150; (adult Ce, in situ reporter) PMID:32675280
- seu-1: (Nematoda Life Stage, in situ reporter) PMID:17716643
- sft-4: (Nematoda Life Stage, in situ reporter) PMID:15338614
- sftb-2 (PSP proline-rich domain-containing protein): (Nematoda Life Stage, in situ reporter) PMID:15338614
- sgt-1: (Nematoda Life Stage, in situ reporter) PMID:15338614
- shc-1: (Nematoda Life Stage, in situ reporter) PMID:15338614; (Nematoda Life Stage, in situ reporter) PMID:18809575; 1 more
- shl-1: (Nematoda Life Stage, in situ reporter) PMID:11997343
- shn-1: (Nematoda Life Stage, immunohistochemistry) PMID:15013747
- siah-1: (Nematoda Life Stage, in situ reporter) PMID:15338614
- sid-1 (Systemic RNA interference defective protein 1): (Nematoda Life Stage, in situ reporter) PMID:12970568
- sid-3: (Nematoda Life Stage, in situ reporter) PMID:22912399
- sin-3: (Nematoda Life Stage, in situ reporter) PMID:15338614
- sir-2.1: (Nematoda Life Stage, in situ reporter) PMID:16280150
- sir-2.2: (Nematoda Life Stage, immunohistochemistry) PMID:23438705; (Nematoda Life Stage, in situ reporter) PMID:15338614
- sir-2.3: (Nematoda Life Stage, in situ reporter) PMID:23438705
- skn-1: (Nematoda Life Stage, in situ reporter) PMID:21177963
- sknr-1: (Nematoda Life Stage, in situ reporter) PMID:15338614
- skp-1: (Nematoda Life Stage, in situ reporter) PMID:12084813
- skr-1: (Nematoda Life Stage, in situ reporter) PMID:27776126
- skr-12: (Nematoda Life Stage, in situ reporter) PMID:29301909
- skr-3: (Nematoda Life Stage, in situ reporter) PMID:11864566
- slc-25A42 (Mitochondrial coenzyme A transporter SLC25A42): (Nematoda Life Stage, in situ reporter) PMID:15338614
- slc-36.1: (Nematoda Life Stage, expression assay) PMID:31235480; (Nematoda Life Stage, in situ reporter) PMID:15338614
- slc-5A12: (Nematoda Life Stage, in situ reporter) PMID:15338614
- slc-9B.1: (Nematoda Life Stage, in situ reporter) PMID:11997343
- sma-1: (Nematoda Life Stage, RNA in situ) PMID:9570773; (Nematoda Life Stage, in situ reporter) PMID:16458514; 1 more
- sma-10: (Nematoda Life Stage, in situ reporter) PMID:23312285; (Nematoda Life Stage, in situ reporter) PMID:15338614; 1 more
- sma-2 (Dwarfin sma-2;MH2 domain-containing protein): (Nematoda Life Stage, in situ reporter) PMID:15338614
- sma-3: (Nematoda Life Stage, in situ reporter) PMID:16000380; (Nematoda Life Stage, in situ reporter) PMID:12397107
- sma-5: (Nematoda Life Stage, in situ reporter) PMID:15944183
- sma-6: (Nematoda Life Stage, in situ reporter) PMID:23019581; (Nematoda Life Stage, in situ reporter) PMID:9847239
- sma-9: (Nematoda Life Stage, in situ reporter) PMID:14627718
- smgl-1: (Nematoda Life Stage, in situ reporter) PMID:15338614
- smk-1: (Nematoda Life Stage, in situ reporter) PMID:15338614
- smo-1: (Nematoda Life Stage, in situ reporter) PMID:15338614
- smoc-1: (larva Ce, in situ reporter) PMID:30518528
- sms-5: (Nematoda Life Stage, in situ reporter) PMID:31477732
- snb-1: (Nematoda Life Stage, in situ reporter) PMID:15338614
- snr-1: (Nematoda Life Stage, in situ reporter) PMID:15338614
- snr-5: (Nematoda Life Stage, in situ reporter) PMID:15338614
- snrp-200: (Nematoda Life Stage, in situ reporter) PMID:11997343
- snx-1: (Nematoda Life Stage, in situ reporter) PMID:15338614
- snx-3: (Nematoda Life Stage, in situ reporter) PMID:21725319
- sod-3: (Nematoda Life Stage, in situ reporter) PMID:26430702; (Nematoda Life Stage, in situ reporter) PMID:16720740; 1 more
- sox-3: (Nematoda Life Stage, in situ reporter) PMID:15338614
- spc-1: (Nematoda Life Stage, immunohistochemistry) PMID:11994313
- spin-1 (Major facilitator superfamily (MFS) profile domain-containing protein): (Nematoda Life Stage, in situ reporter) PMID:15338614
- spk-1: (Nematoda Life Stage, in situ reporter) PMID:15338614
- spon-1: (Nematoda Life Stage, immunohistochemistry) PMID:18614580
- spot-1: (Nematoda Life Stage, in situ reporter) PMID:15338614
- spt-5: (Nematoda Life Stage, in situ reporter) PMID:15338614
- sqst-1 (ZZ-type domain-containing protein): (dauer larva Ce, in situ reporter) PMID:28872980; (larva Ce, in situ reporter) PMID:28872980; 1 more
- sqv-4: (Nematoda Life Stage, immunohistochemistry) PMID:12391315
- sra-38 (Serpentine Receptor, class A (alpha)): (Nematoda Life Stage, in situ reporter) PMID:15338614
- sra-4: (Nematoda Life Stage, in situ reporter) PMID:29293491
- srab-4: (Nematoda Life Stage, in situ reporter) PMID:15338614
- srb-16: (Nematoda Life Stage, in situ reporter) PMID:15338614; (Nematoda Life Stage, in situ reporter) PMID:29293491
- srb-6: (Nematoda Life Stage, in situ reporter) PMID:15338614
- srbc-58: (Nematoda Life Stage, in situ reporter) PMID:15338614; (Nematoda Life Stage, in situ reporter) PMID:29293491
- srd-15: (Nematoda Life Stage, in situ reporter) PMID:29293491; (Nematoda Life Stage, in situ reporter) PMID:15338614
- srd-32 (Serpentine receptor class delta-32): (Nematoda Life Stage, in situ reporter) PMID:29293491
- srg-29: (Nematoda Life Stage, in situ reporter) PMID:29293491
- srg-39 (Serpentine receptor class gamma): (Nematoda Life Stage, in situ reporter) PMID:29293491
- srg-62: (Nematoda Life Stage, in situ reporter) PMID:15338614; (Nematoda Life Stage, in situ reporter) PMID:29293491
- srgp-1: (Nematoda Life Stage, in situ reporter) PMID:15338614; (Nematoda Life Stage, immunohistochemistry) PMID:21059849
- srh-142: (Nematoda Life Stage, in situ reporter) PMID:29293491
- srh-201 (Serpentine Receptor, class H): (Nematoda Life Stage, in situ reporter) PMID:29293491
- srh-210 (pseudo): (Nematoda Life Stage, in situ reporter) PMID:29293491
- srh-7: (Nematoda Life Stage, in situ reporter) PMID:29293491
- srh-71: (Nematoda Life Stage, in situ reporter) PMID:29293491
- srh-92: (Nematoda Life Stage, in situ reporter) PMID:15338614
- sri-36: (Nematoda Life Stage, in situ reporter) PMID:29293491
- sri-5: (Nematoda Life Stage, in situ reporter) PMID:29293491
- srj-13: (Nematoda Life Stage, in situ reporter) PMID:29293491
- srj-38: (Nematoda Life Stage, in situ reporter) PMID:29293491
- srj-4: (Nematoda Life Stage, in situ reporter) PMID:29293491
- srj-5 (Serpentine Receptor, class J): (Nematoda Life Stage, in situ reporter) PMID:29293491
- srm-1 (Serpentine Receptor, class M): (Nematoda Life Stage, in situ reporter) PMID:29293491
- srm-3: (Nematoda Life Stage, in situ reporter) PMID:29293491
- srpa-68: (Nematoda Life Stage, in situ reporter) PMID:15338614
- srr-1: (Nematoda Life Stage, in situ reporter) PMID:29293491
- srr-3: (Nematoda Life Stage, in situ reporter) PMID:29293491
- srr-4: (Nematoda Life Stage, in situ reporter) PMID:29293491
- srr-6: (Nematoda Life Stage, in situ reporter) PMID:15338614; (Nematoda Life Stage, in situ reporter) PMID:29293491
- sru-1: (Nematoda Life Stage, in situ reporter) PMID:29293491
- sru-31: (Nematoda Life Stage, in situ reporter) PMID:15338614
- srv-17: (Nematoda Life Stage, in situ reporter) PMID:29293491
- srv-4: (Nematoda Life Stage, in situ reporter) PMID:15338614
- srx-10: (Nematoda Life Stage, in situ reporter) PMID:29293491
- srxa-14: (Nematoda Life Stage, in situ reporter) PMID:15338614
- srz-27: (Nematoda Life Stage, in situ reporter) PMID:15338614
- srz-54: (Nematoda Life Stage, in situ reporter) PMID:29293491
- ssb-1: (Nematoda Life Stage, in situ reporter) PMID:15338614
- sta-1: (Nematoda Life Stage, in situ reporter) PMID:15338614; (Nematoda Life Stage, immunohistochemistry) PMID:16401427; 1 more
- stau-1: (Nematoda Life Stage, in situ reporter) PMID:15338614
- stdh-4 (Putative steroid dehydrogenase 4;Steroid dehydrogenase): (Nematoda Life Stage, in situ reporter) PMID:15338614
- sti-1: (Nematoda Life Stage, in situ reporter) PMID:19559711; (Nematoda Life Stage, in situ reporter) PMID:15338614
- stl-1: (Nematoda Life Stage, in situ reporter) PMID:24385935
- sto-1: (Nematoda Life Stage, in situ reporter) PMID:15338614
- str-108: (Nematoda Life Stage, in situ reporter) PMID:15338614
- str-121: (Nematoda Life Stage, in situ reporter) PMID:29293491
- str-123: (Nematoda Life Stage, in situ reporter) PMID:29293491
- str-143: (Nematoda Life Stage, in situ reporter) PMID:29293491
- str-236: (Nematoda Life Stage, in situ reporter) PMID:29293491
- str-247: (Nematoda Life Stage, in situ reporter) PMID:29293491
- str-250: (Nematoda Life Stage, in situ reporter) PMID:29293491
- str-52 (7TM_GPCR_Srx domain-containing protein): (Nematoda Life Stage, in situ reporter) PMID:29293491
- str-85: (Nematoda Life Stage, in situ reporter) PMID:29293491
- strd-1: (Nematoda Life Stage, in situ reporter) PMID:20023164
- strm-1: (Nematoda Life Stage, in situ reporter) PMID:19531354
- sup-12: (Nematoda Life Stage, in situ reporter) PMID:15545320; (Nematoda Life Stage, in situ reporter) PMID:15338614
- sup-35: (Nematoda Life Stage, in situ reporter) PMID:17244357
- sup-36: (Nematoda Life Stage, in situ reporter) PMID:24214340
- sup-37: (Nematoda Life Stage, in situ reporter) PMID:22542967
- sur-5: (Nematoda Life Stage, in situ reporter) PMID:9671465
- sur-7: (Nematoda Life Stage, in situ reporter) PMID:14685271
- svh-2: (Nematoda Life Stage, in situ reporter) PMID:11997343
- swsn-9: (Nematoda Life Stage, in situ reporter) PMID:25713357
- syf-1: (Nematoda Life Stage, in situ reporter) PMID:15338614
- syf-3: (Nematoda Life Stage, in situ reporter) PMID:15338614
- sym-4: (Nematoda Life Stage, in situ reporter) PMID:15338614
- syx-5: (Nematoda Life Stage, in situ reporter) PMID:15338614
- syx-6: (Nematoda Life Stage, in situ reporter) PMID:15338614
- T01H3.3: (Nematoda Life Stage, in situ reporter) PMID:11997343
- T04B8.5: (Nematoda Life Stage, in situ reporter) PMID:15338614
- T07F8.4: (Nematoda Life Stage, in situ reporter) PMID:17244357
- T09F3.2: (Nematoda Life Stage, in situ reporter) PMID:15338614
- T10F2.2: (Nematoda Life Stage, in situ reporter) PMID:15338614
- T22C1.6: (Nematoda Life Stage, in situ reporter) PMID:21611156; (Nematoda Life Stage, in situ reporter) PMID:15338614
- T22E5.6: (Nematoda Life Stage, in situ reporter) PMID:33037050
- T23B12.6: (Nematoda Life Stage, in situ reporter) PMID:15338614
- T24H10.1: (Nematoda Life Stage, in situ reporter) PMID:15338614
- T28C6.7: (Nematoda Life Stage, in situ reporter) PMID:15338614
- tag-196: (Nematoda Life Stage, in situ reporter) PMID:15338614
- tag-243: (Nematoda Life Stage, in situ reporter) PMID:15338614
- tag-290 (BPTI/Kunitz inhibitor domain-containing protein): (Nematoda Life Stage, in situ reporter) PMID:15338614
- tag-52 (Putative protein tag-52): (Nematoda Life Stage, in situ reporter) PMID:15338614
- tap-1: (Nematoda Life Stage, in situ reporter) PMID:15338614; (Nematoda Life Stage, in situ reporter) PMID:16049479
- tars-1: (Nematoda Life Stage, in situ reporter) PMID:15338614
- tat-3: (Nematoda Life Stage, in situ reporter) PMID:18072588; (embryo Ce, in situ reporter) PMID:18831765
- tatn-1: (Nematoda Life Stage, in situ reporter) PMID:15338614
- tax-6: (Nematoda Life Stage, in situ reporter) PMID:15338614
- tba-1: (Nematoda Life Stage, expression assay) PMID:27654945
- tba-2: (Nematoda Life Stage, expression assay) PMID:27654945
- tbb-1 (Tubulin beta chain): (Nematoda Life Stage, expression assay) PMID:27654945
- tbb-6: (Nematoda Life Stage, in situ reporter) PMID:27420916
- tbc-10: (Nematoda Life Stage, in situ reporter) PMID:15338614
- tbc-11: (Nematoda Life Stage, in situ reporter) PMID:15338614
- tbc-3: (Nematoda Life Stage, in situ reporter) PMID:18497747
- tbc-9 (Rab-GAP TBC domain-containing protein): (Nematoda Life Stage, in situ reporter) PMID:15338614
- tbcd-1: (Nematoda Life Stage, in situ reporter) PMID:15338614
- tbx-2: (Nematoda Life Stage, immunohistochemistry) PMID:14750151; (embryo Ce, in situ reporter) PMID:25873636
- tceb-3: (Nematoda Life Stage, in situ reporter) PMID:15338614
- tdp-1 (Tar DNA-binding protein homolog 1): (Nematoda Life Stage, in situ reporter) PMID:22232551
- ten-1: (Nematoda Life Stage, in situ reporter) PMID:15338614; (Nematoda Life Stage, in situ reporter) PMID:18632986; 1 more
- tent-5: (Nematoda Life Stage, in situ reporter) PMID:15338614
- tiam-1: (Nematoda Life Stage, in situ reporter) PMID:15338614
- tiar-1: (Nematoda Life Stage, in situ reporter) PMID:15338614
- timm-23: (Nematoda Life Stage, in situ reporter) PMID:15338614
- tin-44: (Nematoda Life Stage, in situ reporter) PMID:15338614
- tir-1: (Nematoda Life Stage, in situ reporter) PMID:15338614
- tkt-1 (transketolase): (Nematoda Life Stage, in situ reporter) PMID:15338614
- tli-1: (Nematoda Life Stage, in situ reporter) PMID:15338614
- tlk-1: (Nematoda Life Stage, in situ reporter) PMID:15338614
- tmed-10: (Nematoda Life Stage, in situ reporter) PMID:15338614
- tmem-135 (Transmembrane protein 135 homolog): (Nematoda Life Stage, in situ reporter) PMID:21151927
- tmem-184 (Transmembrane protein 184B): (Nematoda Life Stage, in situ reporter) PMID:11997343
- tnc-2: (Nematoda Life Stage, in situ reporter)
- tni-4: (Nematoda Life Stage, in situ reporter) PMID:15743415
- toe-4: (Nematoda Life Stage, in situ reporter) PMID:15338614
- tomm-40: (Nematoda Life Stage, in situ reporter) PMID:15338614
- tomm-7: (Nematoda Life Stage, in situ reporter) PMID:15338614
- tpa-1: (Nematoda Life Stage, in situ reporter) PMID:15338614
- tph-1: (Nematoda Life Stage, in situ reporter) PMID:11823633
- trap-2: (Nematoda Life Stage, in situ reporter) PMID:26430702; (Nematoda Life Stage, in situ reporter) PMID:15338614
- tre-2: (Nematoda Life Stage, in situ reporter) PMID:15338614
- tre-3: (Nematoda Life Stage, in situ reporter) PMID:15338614
- tre-4: (Nematoda Life Stage, in situ reporter) PMID:23312285; (Nematoda Life Stage, in situ reporter) PMID:15338614
- trhr-1: (Nematoda Life Stage, in situ reporter) PMID:15338614
- trmt-10C.2: (Nematoda Life Stage, in situ reporter) PMID:15338614
- trpa-1: (Nematoda Life Stage, in situ reporter) PMID:15338614
- trxr-1: (Nematoda Life Stage, in situ reporter) PMID:22836943; (Nematoda Life Stage, in situ reporter) PMID:21199936
- tsct-1: (L2 larva Ce, in situ reporter) PMID:22901814
- tsg-101: (Nematoda Life Stage, in situ reporter) PMID:15338614
- tsn-1: (Nematoda Life Stage, in situ reporter) PMID:15338614
- tsp-12: (Nematoda Life Stage, in situ reporter) PMID:28068334
- tsp-14: (Nematoda Life Stage, expression assay) PMID:31988138; (Nematoda Life Stage, in situ reporter) PMID:35089916
- tsp-15: (adult Ce, in situ reporter) PMID:15454573; (larva Ce, in situ reporter) PMID:15454573
- tsp-21: (embryo Ce, in situ reporter) PMID:25978409; (adult Ce, in situ reporter) PMID:25978409; 1 more
- ttc-36: (Nematoda Life Stage, in situ reporter) PMID:15338614
- ttc-37: (Nematoda Life Stage, in situ reporter) PMID:15338614
- ttc-4: (Nematoda Life Stage, in situ reporter) PMID:15338614
- ttc-7: (Nematoda Life Stage, in situ reporter) PMID:15338614
- ttr-33: (L1 larva Ce, in situ reporter) PMID:29346382; (adult Ce, in situ reporter) PMID:29346382
- ttyh-1: (Nematoda Life Stage, in situ reporter) PMID:15338614
- twf-2: (adult Ce, in situ reporter) PMID:20226563; (Nematoda Life Stage, in situ reporter) PMID:15338614; 2 more
- twk-22: (Nematoda Life Stage, in situ reporter) PMID:11301195
- twk-3: (Nematoda Life Stage, in situ reporter) PMID:11301195
- twk-6: (Nematoda Life Stage, in situ reporter) PMID:15338614
- txdc-9: (Nematoda Life Stage, in situ reporter) PMID:15338614; (Nematoda Life Stage, in situ reporter) PMID:15009089
- txt-5: (Nematoda Life Stage, in situ reporter) PMID:15338614
- uaf-2: (Nematoda Life Stage, in situ reporter) PMID:15338614
- uba-1 (E1 ubiquitin-activating enzyme): (Nematoda Life Stage, in situ reporter) PMID:16458514; (Nematoda Life Stage, in situ reporter) PMID:21611156
- ubc-20: (Nematoda Life Stage, in situ reporter) PMID:15338614
- ubc-3: (Nematoda Life Stage, in situ reporter) PMID:15338614
- ubc-9: (Nematoda Life Stage, in situ reporter) PMID:24933177
- ubl-5: (Nematoda Life Stage, in situ reporter) PMID:16816413
- ubq-2: (Nematoda Life Stage, in situ reporter) PMID:7556908
- ubql-1: (Nematoda Life Stage, in situ reporter) PMID:15338614
- ubr-1: (Nematoda Life Stage, in situ reporter) PMID:29649217
- ubxn-2: (Nematoda Life Stage, in situ reporter) PMID:15338614
- ubxn-6: (Nematoda Life Stage, in situ reporter) PMID:17498661
- ucp-4: (Nematoda Life Stage, in situ reporter) PMID:15893362
- ucr-2.2: (Nematoda Life Stage, in situ reporter) PMID:15338614
- uev-1: (Nematoda Life Stage, in situ reporter) PMID:21179194
- uggt-1: (Nematoda Life Stage, in situ reporter) PMID:32885150; (Nematoda Life Stage, in situ reporter) PMID:15338614
- ugt-16: (Nematoda Life Stage, in situ reporter) PMID:20929438
- ugt-29: (Nematoda Life Stage, in situ reporter) PMID:27273550
- ugt-61 (UDP-glucuronosyltransferase): (Nematoda Life Stage, in situ reporter) PMID:15338614
- ugt-8 (glucuronosyltransferase): (Nematoda Life Stage, in situ reporter) PMID:15338614
- uig-1: (Nematoda Life Stage, in situ reporter) PMID:15338614; (Nematoda Life Stage, in situ reporter) PMID:31042115
- ulp-4: (adult Ce, in situ reporter) PMID:25187565; (10-days post-L4 adult hermaphrodite Ce, in situ reporter) PMID:25187565; 2 more
- unc-108 (Ras-related protein Rab-2): (Nematoda Life Stage, in situ reporter) PMID:18227280; (Nematoda Life Stage, in situ reporter) PMID:15338614
- unc-115: (Nematoda Life Stage, in situ reporter) PMID:9728919
- unc-116: (Nematoda Life Stage, in situ reporter) PMID:15563606; (Nematoda Life Stage, in situ reporter) PMID:15338614
- unc-23: (adult Ce, in situ reporter) PMID:26435886
- unc-26: (Nematoda Life Stage, in situ reporter) PMID:15338614
- unc-36 (Voltage-dependent calcium channel unc-36): (Nematoda Life Stage, in situ reporter) PMID:15338614; (Nematoda Life Stage, in situ reporter) PMID:25214488
- unc-37: (Nematoda Life Stage, in situ reporter) PMID:15338614
- unc-52 (Basement membrane proteoglycan;Basement membrane-specific heparan sulfate proteoglycan core protein;Ig-like domain-containing protein): (Nematoda Life Stage, in situ reporter) PMID:15338614
- unc-59: (Nematoda Life Stage, expression assay) PMID:32550451
- unc-71: (Nematoda Life Stage, immunohistochemistry) PMID:8970152; (Nematoda Life Stage, RNA in situ) PMID:8970152
- unc-73: (Nematoda Life Stage, in situ reporter) PMID:15338614
- unc-78: (Nematoda Life Stage, in situ reporter) PMID:21551072; (Nematoda Life Stage, in situ reporter) PMID:16525019; 2 more
- unc-83: (Nematoda Life Stage, immunohistochemistry) PMID:11748140
- unc-87: (Nematoda Life Stage, in situ reporter) PMID:25717181
- unc-89 (Muscle M-line assembly protein unc-89): (Nematoda Life Stage, in situ reporter) PMID:15338614
- unc-94: (Nematoda Life Stage, immunohistochemistry) PMID:22771044
- upp-1: (Nematoda Life Stage, in situ reporter) PMID:19645718
- usp-39: (Nematoda Life Stage, in situ reporter) PMID:15338614
- usp-46: (Nematoda Life Stage, in situ reporter) PMID:21273419
- utx-1: (Nematoda Life Stage, in situ reporter) PMID:21803287
- vab-10: (Nematoda Life Stage, in situ reporter) PMID:21831923; (Nematoda Life Stage, immunohistochemistry) PMID:21831923
- vab-2: (Nematoda Life Stage, immunohistochemistry) PMID:10619431
- vab-3: (Nematoda Life Stage, in situ reporter) PMID:23586691
- vamp-8: (Nematoda Life Stage, in situ reporter) PMID:15338614
- vav-1: (Nematoda Life Stage, in situ reporter) PMID:15338614
- vbh-1: (Nematoda Life Stage, in situ reporter) PMID:15338614
- vdac-1: (Nematoda Life Stage, in situ reporter) PMID:15338614
- vha-12: (Nematoda Life Stage, in situ reporter) PMID:15338614
- vha-15: (Nematoda Life Stage, in situ reporter) PMID:15338614
- vha-16: (Nematoda Life Stage, in situ reporter) PMID:15338614
- vha-19: (Nematoda Life Stage, in situ reporter) PMID:22768351
- vha-5: (Nematoda Life Stage, in situ reporter) PMID:11441002
- vhp-1: (Nematoda Life Stage, in situ reporter) PMID:15116070
- vig-1 (Hyaluronan/mRNA-binding protein domain-containing protein): (Nematoda Life Stage, in situ reporter) PMID:15338614; (Nematoda Life Stage, in situ reporter) PMID:18806471
- vps-2 (Charged multivesicular body protein 2a): (Nematoda Life Stage, in situ reporter) PMID:15338614; (Nematoda Life Stage, in situ reporter) PMID:21611156
- vps-22: (Nematoda Life Stage, in situ reporter) PMID:32829877
- vps-32.1: (Nematoda Life Stage, in situ reporter) PMID:15338614; (Nematoda Life Stage, immunohistochemistry) PMID:19432559
- vps-32.2: (Nematoda Life Stage, in situ reporter) PMID:15338614
- vps-33.1: (Nematoda Life Stage, in situ reporter) PMID:27558849
- vps-33.2: (Nematoda Life Stage, in situ reporter) PMID:27558849
- vps-35: (Nematoda Life Stage, in situ reporter) PMID:16571624
- vps-37: (Nematoda Life Stage, in situ reporter) PMID:15338614
- vps-45: (Nematoda Life Stage, in situ reporter) PMID:15338614
- vps-52 (Vacuolar protein sorting-associated protein 52 homolog): (Nematoda Life Stage, in situ reporter) PMID:15338614; (Nematoda Life Stage, in situ reporter) PMID:21613545; 1 more
- vps-53: (Nematoda Life Stage, in situ reporter) PMID:21613545; (Nematoda Life Stage, in situ reporter) PMID:27191843
- vrk-1: (Nematoda Life Stage, in situ reporter) PMID:17174523
- vwa-8: (Nematoda Life Stage, in situ reporter) PMID:15338614
- W01A11.1: (Nematoda Life Stage, in situ reporter) PMID:15338614
- W01G7.4: (Nematoda Life Stage, in situ reporter) PMID:11997343
- W03F8.6: (Nematoda Life Stage, in situ reporter) PMID:11997343
- W04G3.5: (Nematoda Life Stage, in situ reporter) PMID:15338614
- W05B10.4: (Nematoda Life Stage, in situ reporter) PMID:11997343
- W08E12.4: (Nematoda Life Stage, in situ reporter) PMID:30444224
- W08E12.7: (Nematoda Life Stage, in situ reporter) PMID:17244357
- W08F4.3: (Nematoda Life Stage, in situ reporter) PMID:15338614
- W09C5.1: (Nematoda Life Stage, in situ reporter) PMID:15338614; (Nematoda Life Stage, in situ reporter) PMID:21611156
- wdr-23 (DDB1- and CUL4-associated factor 11 homolog): (Nematoda Life Stage, in situ reporter) PMID:15338614
- wdr-5.2: (Nematoda Life Stage, in situ reporter) PMID:15338614
- wts-1: (comma embryo Ce, in situ reporter) PMID:19737560; (3-fold embryo Ce, in situ reporter) PMID:19737560; 7 more
- wwp-1: (Nematoda Life Stage, in situ reporter) PMID:16049479; (Nematoda Life Stage, in situ reporter) PMID:15338614
- xbx-6: (Nematoda Life Stage, in situ reporter) PMID:15338614
- xnd-1: (Nematoda Life Stage, in situ reporter) PMID:17244357
- xrep-4: (Nematoda Life Stage, in situ reporter) PMID:28341649
- Y105C5A.15: (Nematoda Life Stage, in situ reporter) PMID:11997343
- Y110A7A.9: (Nematoda Life Stage, in situ reporter) PMID:15338614
- Y32H12A.8: (Nematoda Life Stage, in situ reporter) PMID:15338614
- Y37E11B.5: (Nematoda Life Stage, in situ reporter) PMID:15338614
- Y38E10A.2: (Nematoda Life Stage, in situ reporter) PMID:15338614
- Y40B1B.7: (Nematoda Life Stage, in situ reporter) PMID:21611156; (Nematoda Life Stage, in situ reporter) PMID:15338614
- Y41C4A.11: (Nematoda Life Stage, in situ reporter) PMID:24569038
- Y41C4A.9: (Nematoda Life Stage, in situ reporter) PMID:15338614
- Y41D4A.4: (Nematoda Life Stage, in situ reporter) PMID:15338614
- Y43F4A.1: (Nematoda Life Stage, in situ reporter) PMID:15338614
- Y47G6A.7: (Nematoda Life Stage, in situ reporter) PMID:15338614
- Y48C3A.1: (Nematoda Life Stage, in situ reporter) PMID:15338614
- Y50D7A.8 (PDZ domain-containing protein): (Nematoda Life Stage, in situ reporter) PMID:15338614
- Y53C12B.1: (Nematoda Life Stage, in situ reporter) PMID:15338614
- Y54G11A.2: (Nematoda Life Stage, in situ reporter) PMID:15338614
- Y54G11A.7: (Nematoda Life Stage, in situ reporter) PMID:15338614
- Y56A3A.16: (adult Ce, in situ reporter) PMID:30783089
- Y56A3A.7: (Nematoda Life Stage, in situ reporter) PMID:20226079
- Y61A9LA.10: (Nematoda Life Stage, in situ reporter) PMID:15338614
- Y69A2AR.18: (Nematoda Life Stage, in situ reporter) PMID:15338614
- Y71F9AL.9: (Nematoda Life Stage, in situ reporter) PMID:15338614
- Y73F4A.2: (Nematoda Life Stage, in situ reporter) PMID:15338614
- Y75B8A.7: (Nematoda Life Stage, in situ reporter) PMID:15338614
- yju-2: (Nematoda Life Stage, in situ reporter) PMID:15338614
- yop-1: (Nematoda Life Stage, in situ reporter) PMID:15338614; (Nematoda Life Stage, in situ reporter) PMID:21611156
- zag-1: (Nematoda Life Stage, in situ reporter) PMID:12835395
- ZC13.1: (Nematoda Life Stage, in situ reporter) PMID:15338614
- ZC204.12: (Nematoda Life Stage, in situ reporter) PMID:16777607
- ZC373.5: (Nematoda Life Stage, in situ reporter) PMID:15338614
- ZC443.3: (larva Ce, in situ reporter) PMID:20226563; (adult Ce, in situ reporter) PMID:20226563
- ZC506.1: (Nematoda Life Stage, in situ reporter) PMID:35192599; (Nematoda Life Stage, in situ reporter) PMID:15338614
- zfp-1: (Nematoda Life Stage, in situ reporter) PMID:11997343
- zfp-2: (Nematoda Life Stage, in situ reporter) PMID:17244357
- zig-4: (Nematoda Life Stage, in situ reporter) PMID:11809975
- zip-2 (Transcription factor zip-2): (Nematoda Life Stage, in situ reporter) PMID:22520465
- zip-4: (Nematoda Life Stage, in situ reporter) PMID:17244357
- zipt-17: (Nematoda Life Stage, in situ reporter) PMID:15338614
- ZK262.2: (Nematoda Life Stage, in situ reporter) PMID:11997343
- ZK512.2: (Nematoda Life Stage, in situ reporter) PMID:15338614
- ZK632.12: (Nematoda Life Stage, in situ reporter) PMID:15338614
- ZK637.6: (Nematoda Life Stage, in situ reporter) PMID:23485825
- ZK792.4: (Nematoda Life Stage, in situ reporter) PMID:15338614
- ZK829.7 (Enoyl reductase (ER) domain-containing protein): (Nematoda Life Stage, in situ reporter) PMID:15338614
- znf-207: (Nematoda Life Stage, in situ reporter) PMID:15338614
- znf-622 (C2H2-type domain-containing protein): (L1 larva Ce, in situ reporter) PMID:22901814
- ztf-16: (Nematoda Life Stage, in situ reporter) PMID:15338614
- ztf-17 (Zinc finger transcription factor family protein 17): (Nematoda Life Stage, in situ reporter) PMID:17244357
- ztf-18: (Nematoda Life Stage, in situ reporter) PMID:11997343
- ztf-2: (Nematoda Life Stage, in situ reporter) PMID:16777607
- ztf-3: (Nematoda Life Stage, in situ reporter) PMID:16777607
- ztf-7: (Nematoda Life Stage, in situ reporter) PMID:15338614
- zyx-1: (Nematoda Life Stage, in situ reporter) PMID:15338614; (Nematoda Life Stage, in situ reporter) PMID:37713439
